GO term: L-asparagine transmembrane transporter activity
Species: Candida albicans SC5314
Database: Gene Ontology annotations
Description: Enables the transfer of L-asparagine from one side of a membrane to the other. L-asparagine is the L-enantiomer of alpha-aminosuccinamic acid.
Identifier: GO:0015182
Parent terms: is a neutral L-amino acid transmembrane transporter activity; is a L-amino acid transmembrane transporter activity
Aspect: molecular function
Evidence codes: IEA electronic annotation

Genes annotated directly (1):
- CAALFM_C403700WA (uncharacterized protein): enables, IEA
